microRNA set: negative regulation of cell differentiation (GO:0045596)
Species: Mus musculus
Database: miEAA, GO Annotations indirect mature

microRNAs (98):
- mmu-let-7b-5p
- mmu-miR-1187
- mmu-miR-1198-5p
- mmu-miR-122-5p
- mmu-miR-124-3p
- mmu-miR-124-5p
- mmu-miR-128-3p
- mmu-miR-129-5p
- mmu-miR-1298-5p
- mmu-miR-133a-5p
- mmu-miR-134-5p
- mmu-miR-136-5p
- mmu-miR-138-5p
- mmu-miR-142a-3p
- mmu-miR-146a-5p
- mmu-miR-148a-3p
- mmu-miR-155-5p
- mmu-miR-15a-5p
- mmu-miR-16-5p
- mmu-miR-17-5p
- mmu-miR-181a-5p
- mmu-miR-181b-5p
- mmu-miR-181c-5p
- mmu-miR-181d-5p
- mmu-miR-182-5p
- mmu-miR-185-5p
- mmu-miR-190a-5p
- mmu-miR-1929-5p
- mmu-miR-1958
- mmu-miR-199b-3p
- mmu-miR-19b-3p
- mmu-miR-1a-3p
- mmu-miR-200a-3p
- mmu-miR-200b-3p
- mmu-miR-200c-3p
- mmu-miR-203-5p
- mmu-miR-206-3p
- mmu-miR-208a-5p
- mmu-miR-214-3p
- mmu-miR-21a-5p
- mmu-miR-23a-3p
- mmu-miR-23b-3p
- mmu-miR-24-3p
- mmu-miR-26a-5p
- mmu-miR-297a-5p
- mmu-miR-297b-3p
- mmu-miR-29b-3p
- mmu-miR-30e-5p
- mmu-miR-324-3p
- mmu-miR-329-3p
- mmu-miR-340-5p
- mmu-miR-344d-3p
- mmu-miR-344e-3p
- mmu-miR-346-5p
- mmu-miR-34a-3p
- mmu-miR-34a-5p
- mmu-miR-34b-5p
- mmu-miR-34c-5p
- mmu-miR-362-3p
- mmu-miR-369-3p
- mmu-miR-374b-5p
- mmu-miR-377-3p
- mmu-miR-378a-3p
- mmu-miR-410-3p
- mmu-miR-425-5p
- mmu-miR-434-3p
- mmu-miR-466a-3p
- mmu-miR-466a-5p
- mmu-miR-466d-3p
- mmu-miR-466d-5p
- mmu-miR-466e-3p
- mmu-miR-466e-5p
- mmu-miR-466f-3p
- mmu-miR-466i-3p
- mmu-miR-466i-5p
- mmu-miR-466k
- mmu-miR-466l-3p
- mmu-miR-466l-5p
- mmu-miR-466n-3p
- mmu-miR-466p-5p
- mmu-miR-467f
- mmu-miR-467g
- mmu-miR-470-5p
- mmu-miR-511-3p
- mmu-miR-541-5p
- mmu-miR-543-3p
- mmu-miR-546
- mmu-miR-653-5p
- mmu-miR-664-3p
- mmu-miR-669m-3p
- mmu-miR-680
- mmu-miR-690
- mmu-miR-709
- mmu-miR-758-3p
- mmu-miR-7a-5p
- mmu-miR-7b-5p
- mmu-miR-9-5p
- mmu-miR-98-5p
